# OR5T1

Organism: Homo sapiens
Source: Harmonizome dataset Pathway Commons Protein-Protein Interactions
Set type: interacting protein
Association: protein-protein associations from low-throughput or high-throughput protein-protein interaction data
Measurement: association by data aggregation

olfactory receptor, family 5, subfamily T, member 1. Olfactory receptors interact with odorant molecules in the nose, to initiate a neuronal response that triggers the perception of a smell. The olfactory receptor proteins are members of a large family of G-protein-coupled receptors (GPCR) arising from single coding-exon genes. Olfactory receptors share a 7-transmembrane domain structure with many neurotransmitter and hormone receptors and are responsible for the recognition and G protein-mediated transduction of odorant signals. The olfactory receptor gene family is the largest in the genome. The nomenclature assigned to the olfactory receptor genes and proteins for this organism is independent of other organisms. [provided by RefSeq, Jul 2008] (NCBI Entrez Gene Database, 390155)

Genes (1):
BAG3

Link: http://www.ncbi.nlm.nih.gov/gene/390155
